positive regulation of monocyte extravasation
Bos taurus, Gene Ontology annotations

Any process that activates or increases the frequency, rate or extent of monocyte extravasation.

Identifier: GO:2000439
Parent terms: is a positive regulation of cellular extravasation; is a positive regulation of mononuclear cell migration; is a regulation of monocyte extravasation
Regulates: positively regulates monocyte extravasation
Aspect: biological process
Evidence codes: IEA electronic annotation

Genes annotated directly (1):
- AGER (advanced glycosylation end-product specific receptor): involved in, IEA
